Gene set: PMC2997007__F6
Species: Homo sapiens
Database: Harmonizome dataset PFOCR Pathway Figure Associations 2023
Description: Identification of putative signaling regulators for immune-modification (Pathway Figure Optical Character Recognition, )
Study: PMC2997007
Link: https://pfocr.wikipathways.org/figures/PMC2997007__F6.html
Set type: pathway

Genes (17):
- SP1 (Sp1 transcription factor)
- IL2RA (interleukin 2 receptor subunit alpha)
- STAT1 (signal transducer and activator of transcription 1)
- MPO (myeloperoxidase)
- YY1 (YY1 transcription factor)
- IRF1 (interferon regulatory factor 1)
- ITGA2 (integrin subunit alpha 2)
- KITLG (KIT ligand)
- SELP (selectin P)
- CXCR4 (C-X-C motif chemokine receptor 4)
- NGFR (nerve growth factor receptor)
- RELA (RELA proto-oncogene, NF-kB subunit)
- BCL2 (BCL2 apoptosis regulator)
- RAD23A (RAD23 nucleotide excision repair protein A)
- CDH1 (cadherin 1)
- TNFRSF10C (TNF receptor superfamily member 10c)
- TNFRSF11B (TNF receptor superfamily member 11b)
